tangential migration from the subventricular zone to the olfactory bulb (GO:0022028)
Homo sapiens, miEAA, GO Annotations indirect mature

microRNAs (4):
hsa-miR-205-5p, hsa-miR-335-5p, hsa-miR-582-3p, hsa-miR-582-5p
